glutamine family amino acid biosynthetic process (GO:0009084)
Caenorhabditis elegans, WormEnrichr library GO Biological Process AutoRIF Predicted zscore

Set type: genes predicted for the term from their co-expression with genes already linked to it

Genes (200):
sec-16A.2, camt-1, zoo-1, dep-1, gei-1, saeg-1, dapk-1, unc-105, pry-1, lin-59, B0198.3, nhr-41, nhr-119, dec-7, cpna-2, atg-2, pqn-80, egl-44, zfh-2, C34F6.10, ifo-1, dys-1, gtl-1, ncx-2, unc-112,
F21C10.7, nrfl-1, F36G3.1, fbn-1, wdr-62, lin-17, M04C3.1, Y64G10A.7, sma-9, mtm-5, ace-2, vab-19, tln-1, chd-7, syd-2, F14B8.5, unc-82, itx-1, mig-38, unc-89, ceh-18, tps-1, din-1, lin-18, T13H5.1,
hlh-30, mig-15, ketn-1, unc-53, nep-2, ist-1, gon-1, cla-1, kcc-2, tag-343, unc-10, egl-15, syg-1, wdfy-3, kin-29, hex-2, mlk-1, cdh-1, slo-1, unc-33, tub-2, unc-36, fln-2, tpa-1, anc-1,
F55H12.3, klp-4, W05F2.4, kpc-1, apa-2, gck-4, egl-8, pitp-1, sql-1, F13D2.1, tag-278, spc-1, frm-1, ptp-3, dnbp-1, egl-19, myrf-2, dpy-21, Y34B4A.4, eat-17, plc-1, lrk-1, mrp-1, epi-1, daf-8,
let-805, vhp-1, dig-1, unc-49, lam-2, rig-1, unc-13, acy-3, jac-1, Y47A7.2, gap-1, aex-3, F46H5.4, scd-1, tax-6, unc-103, hda-4, unc-44, rpm-1, unc-80, shn-1, F32B5.7, F10G8.8, sym-4, rhgf-3,
tom-1, bam-2, uig-1, nhr-14, ptp-1, tmc-2, nhx-4, pes-7, dlk-1, afd-1, rbc-1, inx-1, hlb-1, fut-8, nhr-45, W06H8.6, twk-8, jph-1, blmp-1, F43B10.1, F54D1.6, C06B8.7, ZC506.1, fasn-1, pat-2,
mca-2, F07A11.4, frm-7, ncr-1, T23F2.2, bicd-1, nid-1, mth-1, kin-2, cbp-1, hif-1, lin-14, frm-5.1, vab-10, mpz-1, srap-1, ZC247.1, asd-2, mca-3, gei-8, ten-1, eps-8, spv-1, ZC190.4, lrp-1,
lrp-2, nhr-3, ifbp-1, T28C6.7, K09A9.6, sem-4, ptrn-1, gon-2, K05F1.6, unc-70, egl-10, unc-83, dyc-1, F39C12.1, unc-68, unc-73, frm-3, C36B1.9, pxn-2, rig-6, dip-2, Y75B8A.6, nsy-1, sup-37, madd-2
